Organism: Homo sapiens
Source: Enrichr library Rummagene transcription factors
Set type: gene sets mined from supplementary tables of open-access papers
Resource: https://rummagene.com/

Genes (32):
TBXAS1, RGS1, HCST, HACD4, P2RX1, ACSL5, SIAE, ZNF185, LY86, GPX1, ANGPTL6, TNFRSF14, TRPM2, IL9R, ACTA2, ALDH4A1, RABGGTA, CD244, ST6GALNAC3, IER2, ACSF2, SLC17A9, LAT2, KLHL33, PGLYRP2,
DFFB, LYL1, UMODL1, LST1, CD82, TALDO1, RGS18

Gene set: PMC8321895-41375 2020 779 MOESM4 ESM.xlsx-marker genes-LMO2-LYL1 LYL1
Study: PMC8321895
